# Rbpjl (recombination signal binding protein for immunoglobulin kappa J region-like) (part 2 of 2)

Organism: Mus musculus
Source: UniBind robust binding sites
Method: ChIP-seq peaks with a well-placed motif match, within 1000 bases of a transcription start site; from most of the collection's experiments

Genes with a site, most supported first, continued:
Dnmt3b, ENSMUSG00000079000, Gss, ENSMUSG00000085010, Gm17581, Gm15557, Epb41l1, 1700060C20Rik, Lpin3, Gm16751, Chd6, Gm45447, Sgk2, Gm11454, Gm25881, Ttpal, Rbpjl, ENSMUSG00000088226, Pcif1, Slc35h1, Elmo2, Slc2a10, Zmynd8, Sulf2, Gm11468,
Gm23201, ENSMUSG00000077698, Snai1, Ube2v1, Gm14321, ENSMUSG00000087684, Pard6b, Gm52960, Nfatc2, Atp9a, Sall4, Gm20490, Gm18917, Ctsz, Lsm14b, Slco4a1, Fndc11, Abhd16b, Uckl1os, Samd10, ENSMUSG00000096384, Pkia, Il7, Gm16685, Tpd52,
Zbtb10, Gm38001, Zfp704, Fabp5, Slc10a5, Gm38303, Chmp4c, ENSMUSG00000082766, Gm43525, Tbl1xr1, Mecom, Gm38066, Actrt3, Mynn, ENSMUSG00000106584, Dnajc19, ENSMUSG00000092242, Gm43538, Mfsd8, Abhd18, Gm2011, 6430590A07Rik, Platr4, Jade1, Pabpc4l,
Slc7a11, Gm38357, Elf2, Setd7, Gm30074, Lhfpl6, Gm42901, ENSMUSG00000105444, Ufm1, Exosc8, Alg5, Nbea, Gm43730, ENSMUSG00000036381, Igsf10, Arhgef26, ENSMUSG00000103513, ENSMUSG00000103620, Schip1, ENSMUSG00000102677, Gm35584, B3galnt1, Sptssb, Bche, Serpini2,
Gask1b, ENSMUSG00000102191, Tlr2, Tmem131l, ENSMUSG00000074513, Fbxw7, Fhip1a, Glt28d2, Gm37240, ENSMUSG00000106508, Snord73b, Fcrl1, Mettl25b, Isg20l2, Nes, Naxe, Rhbg, Gm37584, Rab25, Ubqln4, Lamtor2, Arhgef2, Rit1, Rusc1, Thbs3,
Muc1, Krtcap2, Trim46, Gm15417, Jtb, Creb3l4, Dennd4b, Npr1, Mrpl9, Oaz3, Selenbp2, Cgn, ENSMUSG00000084846, ENSMUSG00000085956, Psmd4, Tmod4, Prune1, Mindy1, Golph3l, Gm42671, Tars2, Vps45, Otud7b, Sv2a, H4c14,
Gm38227, ENSMUSG00000097299, Txnip, Gphr, Gja5, Gm43073, Notch2, Gm42821, Hmgcs2, Tent5c, ENSMUSG00000053957, Magi3, Kcnd3, Kcnd3os, Inka2, ENSMUSG00000104835, Dennd2d, Dram2, Cept1, Slc16a4, Csf1, Gstm5, 4933431E20Rik, Gstm3, Gm12499,
Gm12524, Gm43099, Gm12525, Gpsm2, Aknad1, Prmt6, ENSMUSG00000105509, Amy2-ps1, Mir669n, Cdc14a, Rtca, Dbt, Trmt13, Tlcd4, Cnn3, A530020G20Rik, Slc44a3, Gm42777, Abca4, Bcar3, Gm43287, Tifa, Gar1, Mcub, Cyp2u1,
ENSMUSG00000097761, Arhgef38, ENSMUSG00000097911, ENSMUSG00000106130, Mir1895, Bdh2, Gm19708, Gm43723, Gbp3, Ccn1, ENSMUSG00000097183, ENSMUSG00000105146, Ssx2ip, ENSMUSG00000048652, Ttll7, ENSMUSG00000106515, Nexn, Srsf11, Lrrc40, Gm43362, Lrrc7, Wls, Tmem68, Tgs1, Sdr16c6,
Ubxn2b, Chd7, Plekhf2, Ndufaf6, Triqk, Gm11837, Gm11844, Nkain3, Pou3f2, C9orf72, ENSMUSG00000084828, Aptx, Smu1, Spink4, Nfx1, Pigo, Stoml2, Arhgef39, Ca9, ENSMUSG00000087142, Clta, Gne, Gm12493, Trmt10b, Dcaf10,
ENSMUSG00000088892, ENSMUSG00000085876, Tdrd7, Hemgn, Sec61b, Nr4a3, Stx17, Slc44a1, ENSMUSG00000085654, Ptpn3, D630039A03Rik, Zkscan16, Dnajc25, Gm12594, Slc31a2, ENSMUSG00000096713, Hdhd3, Alad, Kif12, Akna, Tnfsf15, Tle1, C630043F03Rik, Rasef, ENSMUSG00000085034,
Lurap1l, Gm11266, Psip1, Ccdc171, Mllt3, Gm12631, Dmrta1, Elavl2, Caap1, Cyp2j6, ENSMUSG00000048747, 0610025J13Rik, ENSMUSG00000076294, ENSMUSG00000086096, Pde4b, Gm12710, Mier1, Gm12731, Acot11, Gm12746, Ssbp3, Ndc1, Lrp8os2, Scp2, Gpx7,
Osbpl9, Ttc39a, Ttc39aos1, Gm12808, Pdzk1ip1, Mob3c, Mknk1, Faah, Nsun4, Tspan1, Gm12951, Tesk2, Urod, Hectd3, Slc6a9, Med8, Szt2, Cdc20, 2610528J11Rik, Gm12868, Ccdc30, Scmh1, Gm45579, Cited4, Gm55994,
Mtf1, Yrdc, 1110065P20Rik, Eva1b, Gm12939, Gja4, Epb41, ENSMUSG00000084869, ENSMUSG00000077323, Gm28872, Snora44, ENSMUSG00000064949, Snora16a, ENSMUSG00000080615, ENSMUSG00000105911, Sesn2, Nr0b2, Sfn, Gm22523, Hmgn2, Crybg2, Stmn1, ENSMUSG00000092812, Tmem50a, Rcan3,
Stpg1, Nipal3, Grhl3, Il22ra1, Pnrc2, Gale, Id3, Ephb2, Gm23834, ENSMUSG00000085833, Cela3a, Cela3b, Gm13010, Rap1gap, Rap1gapos, Mul1, Camk2n1, Ubxn10, Otud3, Rnf186, Capzb, Aldh4a1, Klhdc7a, Mir2139, ENSMUSG00000086960,
Arhgef10l, Tmem82, Slc25a34, Dnajc16, Cela2a, Fhad1, Gm13053, Gm13062, ENSMUSG00000028590, Dhrs3, Gm38074, Tardbp, ENSMUSG00000086606, Rnf207, Gm13133, ENSMUSG00000082429, Mrpl20, Ttll10, Gm13648, Abcb4, Hgf, Cd36, Gnai1, ENSMUSG00000088359, Gm43566,
Kcnh2, Abcb8, Atg9b, Slc4a2, Tmub1, ENSMUSG00000105858, Agap3, ENSMUSG00000104190, Asb10, Abcf2, Gm26648, Prkag2, ENSMUSG00000088842, 1700096K18Rik, Gm26608, Insig1, Tyms, Mir1960, Cad, Slc30a3, Krtcap3, Rbks, Babam2, Gm10463, Slc5a1,
Ctbp1, ENSMUSG00000097271, Slc75a1, Hgfac, Ablim2, Mrfap1, Wfs1, Evc2, Zbtb49, Lyar, Bod1l, Gm43020, Gm42555, Gm43184, Gm43183, ENSMUSG00000029089, Adgra3, Gm42460, 8030423F21Rik, 5033403H07Rik, Slc34a2, ENSMUSG00000090642, Gm43721, Gm43837, ENSMUSG00000093029,
Klf3, Klb, Pds5a, 9130230L23Rik, Rbm47, Limch1, Kctd8, ENSMUSG00000093129, Nfxl1, Gm42732, Usp46, Kit, ENSMUSG00000107061, Gm28865, Aasdh, ENSMUSG00000072852, Ugt2b34, Rassf6, Btc, Parm1, ENSMUSG00000088949, Naaa, Cxcl10, Scarb2, Stbd1,
Shroom3, Septin11, Gm43173, Antxr2, Gm42759, Bmp3, ENSMUSG00000089809, Sec31a, ENSMUSG00000098355, Arhgap24, ENSMUSG00000106586, Ptpn13, Slc10a6, Gm43333, Spp1, Gm42793, Lrrc8b, Lrrc8c, Lrrc8d, ENSMUSG00000106554, Glmn, Rpap2, Gm26692, ENSMUSG00000105421, Gfi1,
ENSMUSG00000090030, Gm42518, Zfp605, ENSMUSG00000106191, Gm43353, Mir7229, ENSMUSG00000086302, Oasl2, Triap1, Gatc, ENSMUSG00000081282, Pxn, Rab35, 1110006O24Rik, BC051077, ENSMUSG00000098072, ENSMUSG00000086847, Oas1d, Rpl6, Gm26205, Acad10, Brap, Gm43571, Cux2, LOC118568726,
Pptc7, Rhof, Gm38102, Gm42907, Vps33a, Clip1, Gm42651, Gm43797, Gm37939, Pitpnm2, Cdk2ap1, Sbno1, ENSMUSG00000099144, Glt1d1, Sfswap, ENSMUSG00000104873, Gm42979, Gusb, Gm42467, Auts2, ENSMUSG00000104987, Castor2, Gm15627, Gm43481, Mir3965,
Mir7228, Limk1, Cldn3, Wbscr25, Fzd9, Trim50, Hspb1, Rasa4, Cux1, ENSMUSG00000092402, Serpine1, Muc3a, Mir8116, Srrt, Gm43012, ENSMUSG00000106476, Pcolce, Spacdr, Gm29127, Cops6, Gpc2, Stag3, Gm43720, Pdgfa, Mir339,
ENSMUSG00000095016, Chlsn, Micall2, Tmem184a, Mrm2, Nudt1, Gna12, ENSMUSG00000084934, Foxk1, ENSMUSG00000090981, ENSMUSG00000104836, Gm7291, Daglb, Ccz1, Bhlha15, 2900089D17Rik, Gm15708, Rnf6, Lnx2, Polr1d, Ubl3, 2210417A02Rik, Gm15409, ENSMUSG00000108207, Gm15408,
Gm43152, Hsph1, ENSMUSG00000106674, ENSMUSG00000106764, ENSMUSG00000097321, Ppp1r9a, Pon2, Sdhaf3, Gm26774, C1galt1, Umad1, Ica1, Tmem106b, Samtor, Tspan12, Gm30270, Ing3, Cped1, Zfp800, Arf5, Cpa1, ENSMUSG00000099073, Gm37728, Chchd3, Exoc4,
ENSMUSG00000060411, Gm14547, Nup205, Ift56, Fmc1, Tbxas1, Gm43479, Gm26008, Ssbp1, Trbv3, Try4, Try5, Try10, Prss3, Prss1l, Prss3l, Prss1, Prss2, Trbj2-1, Trbj2-2, Trbd2, Trbj2-3, Trbj2-4, Trbj2-5, Trbj2-7,
Trbj2-6, Zyx, Gm44284, Rny1, Zfp282, Krabd3, Gm16630, Sspo, Zfp862-ps, Zfp775, Tmem176a, Tmem176b, Pals2, Gm32479, Nfe2l3, ENSMUSG00000085412, Hibadh, Jazf1, Tril, Gm16499, Ppp1r17, Pde1c, Lsm5, Nt5c3, ENSMUSG00000108260,
Gm25726, Fam13a, Gprin3, Serbp1, Igkv6-32, Igkv8-30, Igkv8-26, Igkv6-25, Igkv8-24, Igkv8-18, Rnf103, Chmp3, ENSMUSG00000107406, Gm45051, Vamp5, Tgoln1, Reg3d, Wbp1, Rtkn, Tet3, B230319C09Rik, Emx1, Add2, Pcyox1, A430078I02Rik,
1600020E01Rik, Gm44292, Snrnp27, Anxa4, Gm44417, Gm44418, Ruvbl1, Kbtbd12, Mgll, ENSMUSG00000097730, Mcm2, Gm44178, Vmn1r42, Klf15, Iqsec1, Hdac11, Gm44002, Wnt7a, ENSMUSG00000108804, ENSMUSG00000108574, Gm15737, Suclg2, Arl6ip5, Foxp1, Prok2,
Gm26748, ENSMUSG00000107558, Pdzrn3, Gm44169, Lmcd1, Emc3, Fancd2, Gm43912, Ghrl, Atg7, Tamm41, Mkrn2os, Tmcc1, ENSMUSG00000092625, Zfand4, Depp1, Rassf4, Gm45083, Zfp239, Hnrnpf, Gm43863, Lrtm2, Wnt5b, Ccdc77, Kdm5a,
Gm4651, Mical3, Pex26, Clstn3, C1rl, Mir200c, Mir141, Gm15884, Gm29008, Ptpn6, Chd4, Mir7045, Iffo1, Gapdh, ENSMUSG00000030337, Cd9, ENSMUSG00000101162, Cracr2a, ENSMUSG00000085813, Gm44000, 2310001H17Rik, Gm47861, Tmem52b, Dusp16, Crebl2,
Gpr19, 2810454H06Rik, Lockd, Erp27, Mgst1, Pik3c2g, Irag2, Mrps35, Tmtc1, Caprin2, Ttyh1, Leng9, Tnnt1, Gm15873, Tmem238, Zfp628, Zfp580, Zfp787, ENSMUSG00000109080, Zfp582, Gm44586, Zfp418, Rnf225, Trim28, Bicra,
Bbc3, Zc3h4, Gm45508, Pnma8b, Hif3a, Psg16, Dmpk, Six5, Gipr, Gm25134, ENSMUSG00000097266, Fosb, Ckm, Gm44658, Igsf23, Gm44651, Gm36694, Gm44943, Zfp112, Cic, Pafah1b3, Lipe, 4732471J01Rik, B3gnt8, Bckdha,
Exosc5, Ccdc97, Egln2, Mia, Gm21983, Akt2, Zfp607b, Zfp607a, Zfp780b, Fbl, ENSMUSG00000109015, Dll3, Sycn, Hnrnpl, Gm44702, Map4k1, Eif3k, Yif1b, Spint2, Ppp1r14a, Gm44632, Sipa1l3, Zfp790, Zfp568, Zfp382,
Capns1, Gm26810, 1700020L13Rik, Wdr62, Syne4, Gm50483, ENSMUSG00000109467, Nphs1, Kirrel2, Lin37, Kmt2b, Mir3569, Rbm42, Haus5, Gm21982, Tmem147, Tmem147os, Gapdhs, Ffar2, Lsr, Fam187b, Hpn, Gpi1, Gm12758, ENSMUSG00000086526,
Pepd, Gm35611, Nudt19, ENSMUSG00000097509, Plekhf1, AW146154, Gm20449, Zfp175, Zfp819, Klk1b7-ps, Klk1b4, Klk1b5, Klk1, ENSMUSG00000062073, Josd2, ENSMUSG00000108322, Myh14, Ptov1, Med25, Irf3, Gm45713, Flt3l, Gm45564, Bcat2, Fut1,
Sack1e, ENSMUSG00000003271, Gm45486, Gm2788, Mkrn3, Gm44718, E030018B13Rik, Klf13, Tm2d3, 1810008I18Rik, Gm44752, ENSMUSG00000109329, Gm44669, 4833412C05Rik, Gm44946, 6030442E23Rik, Mctp2, Gm44552, Akap13, Abhd2, Kif7, Anpep, Ap3s2, ENSMUSG00000097699, Arpin,
Gm45206, Hddc3, Homer2, Efl1, Saxo2, Gm39043, Gm44993, Gm44704, Fzd4, Prss23, Ccdc83, Pcf11, Rab30, ENSMUSG00000074024, Mir6394, Kctd14, Capn5, ENSMUSG00000097749, Tsku, Dgat2, Chrdl2, Pgm2l1, Gm34821, Ucp2, Rab6a,
Mrpl48, ENSMUSG00000109171, Atg16l2, Arap1, Clpb, Inppl1, Folr2, Numa1, Art5, Trim6, Eif3f, Lmo1, Stk33, 1700095J03Rik, Dennd2b, BC051019, ENSMUSG00000099803, Lyve1, Irag1, Ctr9, Eif4g2, Rras2, Calca, Sox6, ENSMUSG00000108650,
Gm44777, Pik3c2a, ENSMUSG00000108461, ENSMUSG00000108303, Smg1, 4930583K01Rik, Tmc5, Gm26147, Gm44588, Acsm1, Thumpd1, Eef2k, Scnn1g, Chp2, Prkcb, Slc5a11, Nsmce1, Il4ra, Xpo6, Sbk1, Nupr1, Coro1a, Tbx6, Tmem219, Zg16,
ENSMUSG00000064429, Qprt, Itgal, Zfp688, Gm39090, Kat8, Prss8, Prss36, Pycard, Gm45205, Trim72, ENSMUSG00000087530, Nsmce4a, Tacc2, ENSMUSG00000050189, Cuzd1, ENSMUSG00000097595, Ppp2r2d, Mapk1ip1, ENSMUSG00000110115, Inpp5a, Scgb1c1, C330022C24Rik, Pgghg, Ifitm2,
Gm45717, Rnh1, Tmem80, Deaf1, Eps8l2, Cracr2b, Cd151, Gm10575, Gm16982, Mob2, Krtap5-20, Krtap5-4, Tnni2, Ascl2, Kcnq1, Gm38321, Gm28821, ENSMUSG00000098859, ENSMUSG00000099151, Tnfrsf23, Dhcr7, Mir3105, Cttn, Gm14376, Ppfia1,
Fadd, Arhgef18, Pnpla6, Rps23rg1, Camsap3, Stxbp2, ENSMUSG00000086805, Cers4, Gm39128, Abhd13, Lig4, ENSMUSG00000108847, Spaca7b, Arhgef7, Mcf2l, Tfdp1, Rasa3, Champ1, BB014433, Ckap2, Slc25a15, 1810012K16Rik, Mrps31, Gm45453, Kat6a,
Golga7, Gm45412, Tacc1, Plpp5, Pomk, ENSMUSG00000110351, 2310008N11Rik, Brf2, Dusp26, Nrg1, Gm38414, Gm35520, Trmt9b, Dlc1, Zdhhc2, Mtmr7, B430010I23Rik, Fam149a, Ufsp2, Cfap96, Snx25, Tenm3, Hpgd, Sap30, Aadat,
Tma16, Sh2d4a, Gatad2a, Nr2c2ap, Upf1, Kxd1, Isyna1, Ssbp4, ENSMUSG00000080058, Ifi30, ENSMUSG00000110575, Mast3, Ccdc124, Abhd8, Mrpl34, Slc27a1, ENSMUSG00000110569, Cherp, Nwd1, Hmox1, Nr3c2, Slc10a7, Lsm6, Anapc10, Abce1,
Smarca5, Elmod2, Gm45823, Gm45778, Misp3, Mir1199, Palm3, ENSMUSG00000074215, Brme1, Cc2d1a, Cacna1a, Gm50464, ENSMUSG00000118643, Fbxw9, A230103J11Rik, Tent4b, Adcy7, Chd9, Gm45293, Ces1e, ENSMUSG00000110534, ENSMUSG00000093005, Mt2, Gm45774, Mt1,
ENSMUSG00000110524, ENSMUSG00000110710, Gm15889, Gm15890, Cx3cl1, Adgrg1, Cngb1, Cmtm4, Terb1, Pdp2, Gm45725, Phaf1, Nol3, ENSMUSG00000099127, Tsnaxip1, Ranbp10, Cenpt, Nutf2, ENSMUSG00000110586, Ctrl, Gm16156, Dpep2, Dus2, Ddx28, Pla2g15,
Cdh3, Has3, ENSMUSG00000083734, Cog8, Nip7, Tmed6, Nob1, Zfhx3, Dhodh, Cmtr2, Il34, ENSMUSG00000085068, Gm22193, Glg1, Mlkl, Ctrb1, Gabarapl2, Syce1l, Atmin, Cmip, ENSMUSG00000092818, Mlycd, 6430548M08Rik, Gm26971, Gse1,
1700016A09Rik, Mir7687, ENSMUSG00000097702, Clmb, Irf8, ENSMUSG00000097783, Il17c, Cyba, Rnf166, Ctu2, Cbfa2t3, Gm10612, Gm45893, Gm45894, Gm38092, ENSMUSG00000088233, ENSMUSG00000089745, Capn9, Disc1, Gm16237, Gm26759, Gucy1a2, Pdgfd, Gm47559, Gm47564,
Sesn3, Endod1, Gm47154, Med17, Smco4, Chordc1, Cdc37, Atg4d, Ap1m2, Slc44a2, Ilf3, Kank2, Angptl8, Acp5, 1810064F22Rik, Zfp599, Gm39307, ENSMUSG00000085449, St14, Nfrkb, Dcps, Rpusd4, Sir2l1, Robo3, Tbrg1,
Gm48565, Pou2f3, D630033O11Rik, A030010E16Rik, Usp2, Gm10686, Hyou1, ENSMUSG00000111088, Treh, Arcn1, Ift46, Mpzl3, Gm48840, Scn2b, Tmprss4, Il10ra, ENSMUSG00000111669, Gm31816, Usp28, Ttc12, Dlat, Dixdc1, 2310030G06Rik, Pou2af2, Exph5,
Slc35f2, Pstpip1, Gm36940, Cimap1c, ENSMUSG00000074284, Neil1, Csk, Cd276, ENSMUSG00000103486, Adpgk, Celf6, Pkm, Gm20275, ENSMUSG00000084913, Gm15507, Paqr5, Cln6, Pias1, Map2k5, Smad3, Lctl, ENSMUSG00000093239, Gm48855, Gm47350, Igdcc3,
Parp16, Ubap1l, Trip4, Csnk1g1, Fbxl22, Tpm1, Gm22145, M5C1000I18Rik, C2cd4b, Anxa2, Bnip2, Gm28731, Gm47233, Cgnl1, Zfp280d, Gm27253, Gm27231, Rfx7, 4930509E16Rik, Nedd4, Gm36936, Ccpg1, Pierce2, Wdr72, Gm27233,
Tmod3, Lysmd2, Scg3, Tinag, ENSMUSG00000098370, Lrrc1, ENSMUSG00000065037, C920006O11Rik, Eef1a1, Gm47430, Filip1, Htr1b, Gm39384, Ibtk, ENSMUSG00000103715, Snx14, ENSMUSG00000098727, Dipk2a, Gm29395, Slc9a9, Gm16262, ENSMUSG00000097777, Gm47147, Gm37637, Cep70,
Gm38327, 4930422M22Rik, Dbr1, Cldn18, Pccb, Gm37962, Gm5627, Poc1a, Dusp7, Gm17118, Nprl2, Cyb561d2, Zmynd10, Hyal1, Slc38a3, Gnat1, ENSMUSG00000102375, Sema3f, Mst1r, Gm20661, Gm38134, Mst1, Rnf123, Dag1, Amt,
Gm37963, Slc26a6, ENSMUSG00000025646, Dhx30, Klhl18, Trim71, Cnot10, Cmtm8, Osbpl10, Tgfbr2, Gm31410, Gm17396, Ctdspl, Gm2415, Slc25a38, Eif1b, D830035M03Rik, Entpd3, Gm39456, Gm39460, Trak1, Nktr, Zbtb47, ENSMUSG00000097820, Gm47111,
Pomgnt2, ENSMUSG00000111873, 9530059O14Rik, Tcaim, Gm35549, Ccdc120, B630019K06Rik, Usp9x, Chst7, Ndufb11, Rbm10, Klhl13, Gm14523, Il13ra1, Rpl39, Zbtb33, Tmem255a, Elf4, Hprt1, Mir351, Mir503hg, Mospd1, Cd99l2, Ccnq-ps1, F8,
Fundc2, Tbl1x, Prrg1, Dmd, Gm14826, Fam90a1b, Apoo, Gm14807, Amer1, Gjb1, Cited1, Gm14858, Hdac8, Gm14847, Gm14860, Gm14939, Dach2, Mir7093, Tceal9, Capn6, ENSMUSG00000105967, Shroom2, Cdkl5, Gm15201, Grpr,
Arhgap6
